Set: TCEA1
Species: Homo sapiens
Database: Harmonizome dataset Pathway Commons Protein-Protein Interactions
Description: transcription elongation factor A (SII), 1.  (NCBI Entrez Gene Database, 6917)
Link: http://www.ncbi.nlm.nih.gov/gene/6917
Set type: interacting protein
Association: protein-protein associations from low-throughput or high-throughput protein-protein interaction data
Measurement: association by data aggregation

Genes (76):
- POLR2J (RNA polymerase II subunit J)
- CDK9 (cyclin dependent kinase 9)
- SF3A1 (splicing factor 3a subunit 1)
- MED26 (mediator complex subunit 26)
- NAA16 (N-alpha-acetyltransferase 16, NatA auxiliary subunit)
- POLR2F (RNA polymerase II, I and III subunit F)
- POLR2A (RNA polymerase II subunit A)
- CTR9 (CTR9 component of Paf1/RNA polymerase II complex)
- IWS1 (interacts with SUPT6H, CTD assembly factor 1)
- LEO1 (LEO1 component of Paf1/RNA polymerase II complex)
- GTF2B (general transcription factor IIB)
- POLR2H (RNA polymerase II, I and III subunit H)
- NELFE (negative elongation factor complex member E)
- UBAC1 (UBA domain containing 1)
- SUPT6H (SPT6 homolog, histone chaperone and transcription elongation factor)
- POLR2E (RNA polymerase II, I and III subunit E)
- SNRNP200 (small nuclear ribonucleoprotein U5 subunit 200)
- POLR2I (RNA polymerase II subunit I)
- PRMT5 (protein arginine methyltransferase 5)
- RTF1 (RTF1 homolog, Paf1/RNA polymerase II complex component)
- RBM25 (RNA binding motif protein 25)
- GTF2E1 (general transcription factor IIE subunit 1)
- POLR2C (RNA polymerase II subunit C)
- CDK8 (cyclin dependent kinase 8)
- TBP (TATA-box binding protein)
- DDX46 (DEAD-box helicase 46)
- BCCIP (BRCA2 and CDKN1A interacting protein)
- DDX5 (DEAD-box helicase 5)
- MCM5 (minichromosome maintenance complex component 5)
- GTF2H1 (general transcription factor IIH subunit 1)
- NELFA (negative elongation factor complex member A)
- INTS10 (integrator complex subunit 10)
- SORD (sorbitol dehydrogenase)
- TCEA2 (transcription elongation factor A2)
- INTS1 (integrator complex subunit 1)
- POLR2B (RNA polymerase II subunit B)
- DHX15 (DEAH-box helicase 15)
- U2AF2 (U2 small nuclear RNA auxiliary factor 2)
- INTS6 (integrator complex subunit 6)
- POLR2D (RNA polymerase II subunit D)
- CTDP1 (CTD phosphatase 1)
- NELFB (negative elongation factor complex member B)
- SUPT5H (SPT5 homolog, DSIF elongation factor subunit)
- SF3B3 (splicing factor 3b subunit 3)
- HEXIM1 (HEXIM P-TEFb complex subunit 1)
- RECQL5 (RecQ like helicase 5)
- INTS12 (integrator complex subunit 12)
- POLR2L (RNA polymerase II, I and III subunit L)
- LDHA (lactate dehydrogenase A)
- UBC (ubiquitin C)
- PGD (phosphogluconate dehydrogenase)
- POLR2K (RNA polymerase II, I and III subunit K)
- NELFCD (negative elongation factor complex member C/D)
- CIRSR (corepressor of RBPJ and splicing regulator)
- CDC73 (cell division cycle 73)
- MED27 (mediator complex subunit 27)
- EAF2 (ELL associated factor 2)
- SKIC8 (SKI8 subunit of superkiller complex)
- MED17 (mediator complex subunit 17)
- UBR5 (ubiquitin protein ligase E3 component n-recognin 5)
- CSE1L (chromosome segregation 1 like)
- MCM3 (minichromosome maintenance complex component 3)
- POLR2G (RNA polymerase II subunit G)
- GTF2F1 (general transcription factor IIF subunit 1)
- PAF1 (PAF1 component of Paf1/RNA polymerase II complex)
- INTS2 (integrator complex subunit 2)
- APP (amyloid beta precursor protein)
- CCNT1 (cyclin T1)
- MCM2 (minichromosome maintenance complex component 2)
- ERCC3 (ERCC excision repair 3, TFIIH core complex helicase subunit)
- GTF2F2 (general transcription factor IIF subunit 2)
- CHORDC1 (cysteine and histidine rich domain containing 1)
- REXO1 (RNA exonuclease 1 homolog)
- LARP7 (La ribonucleoprotein 7, transcriptional regulator)
- CDK7 (cyclin dependent kinase 7)
- SF3B2 (splicing factor 3b subunit 2)
